Transcription factor: mid (midline)
Species: Drosophila melanogaster
Database: TFLink, small-scale evidence

Targets (1):
- wg (wingless): electrophoretic mobility shift assay [REDfly]; PMID 20965965, 22814213
